Organism: Schizosaccharomyces pombe
Source: Gene Ontology annotations
Aspect: cellular component
Evidence codes: IDA direct assay; IEA electronic annotation

Genes annotated directly (4):
- cao1 (Cu(2+) amine oxidase Cao1): is active in, IDA PMID:21828039
- cda1 (chitin deacetylase Cda1): located in, IEA
- pef1 (cyclin-dependent protein kinase Pho85/PhoA-like Pef1): is active in, IDA PMID:9219337
- srk1 (MAPK-activated protein kinase Srk1): is active in, IDA PMID:12589433

Further genes annotated to more specific terms (42):
- act1 (actin)
- bgs2 (spore wall 1,3-beta-glucan synthase catalytic subunit Bgs2)
- cam2 (myosin I light chain Cam2)
- cmk2 (MAPK-activated protein kinase Cmk2)
- csn3 (COP9/signalosome complex subunit Csn3)
- ctr6 (Cu transporter Ctr6)
- dma1 (mitotic spindle checkpoint ubiquitin ligase Dma1)
- erh1 (protein erh1)
- gas4 (1,3-beta-glucanosyltransferase Gas4)
- hse1 (ESCRT-0 subunit protein HSE1)
- mcp4 (protein Mcp4/Mug101)
- meu10 (GPI-anchored protein Meu10)
- meu14 (sporulation specific PIL domain protein Meu14)
- meu17 (glucan-alpha-1,4-glucosidase)
- mfc1 (transporter mfc1)
- mok12 (spore wall alpha-1,3-glucan synthase Mok12)
- mok13 (cell wall alpha-1,3-glucan synthase Mok13)
- mts4 (proteasome regulatory particle base subunit RPN1)
- mug27 (protein kinase Mug27/Slk1)
- mug28 (RNA-binding protein Mug28, implicated in mRNA processing)
- mug56 (spore wall assembly protein)
- mug65 (spore wall assembly protein)
- myo1 (myosin I myo1)
- nhe1
- npg1 (GTPase regulator)
- pdr16 (sec14 family protein)
- psy1 (plasma membrane SNARE Psy1)
- sec1 (SNARE-binding protein Sec1)
- sec2 (guanyl-nucleotide exchange factor Sec2)
- sec9 (protein transport protein)
- spn2 (septin spn2)
- spn5 (meiotic septin Spn5)
- spn6 (septin Spn6)
- spn7 (meiotic septin Spn7)
- spo20 (phosphatidylinositol/phosphatidylcholine transfer protein Spo20)
- spo3 (sporulation protein Spo3)
- sst4 (ESCRT 0 complex subunit sst4)
- syb1 (synaptobrevin family receptor)
- vps17 (retromer complex subunit Vps17)
- vps5 (retromer complex subunit Vps5)
- ypt2 (GTPase Ypt2)
- ypt3 (Rab11 family GTPase Ypt3)

GO term: ascospore-type prospore
An immature spore undergoing development. The spore usually consists of nucleic acid, prospore membrane(s) that encase the nucleic acid, and ultimately a cell wall that covers the membrane(s). This type of spore is observed in ascospore-forming fungi.
Identifier: GO:0042764
Parent terms: is a intracellular immature spore
Child terms with annotated genes: prospore membrane (36); prospore septin ring (4); ascospore-type prospore nucleus (2)
